Gene set: GOMF_EPHRIN_RECEPTOR_ACTIVITY
Species: Mus musculus
Database: MSigDB 2026.2.Mm, GO molecular function
Description: ephrin receptor activity
Exact source: GO:0005003

Members (16):
- Ephb3 (Eph receptor B3)
- Ephb1 (Eph receptor B1)
- Ntrk3 (neurotrophic tyrosine kinase, receptor, type 3)
- Epha4 (Eph receptor A4)
- Epha6 (Eph receptor A6)
- Epha8 (Eph receptor A8)
- Epha10 (Eph receptor A10)
- Epha3 (Eph receptor A3)
- Ephb2 (Eph receptor B2)
- Ephb4 (Eph receptor B4)
- Epha2 (Eph receptor A2)
- Epha5 (Eph receptor A5)
- Ephb6 (Eph receptor B6)
- Ntrk1 (neurotrophic tyrosine kinase, receptor, type 1)
- Epha7 (Eph receptor A7)
- Epha1 (Eph receptor A1)
